Organism: Macaca mulatta
Source: Gene Ontology annotations
Aspect: biological process
Evidence codes: IBA biological aspect of ancestor; IEA electronic annotation

Genes annotated directly (2):
- CARTPT (CART prepropeptide): involved in, IEA
- HCRT (hypocretin neuropeptide precursor): involved in, IBA

Further genes annotated to more specific terms (1):
GBA1

GO term: positive regulation of transmission of nerve impulse
Any process that activates, maintains or increases the frequency, rate or extent of transmission of a nerve impulse, the sequential electrochemical polarization and depolarization that travels across the membrane of a neuron in response to stimulation.
Identifier: GO:0051971
Synonyms: positive regulation of conduction of nerve impulse; up regulation of transmission of nerve impulse; up-regulation of transmission of nerve impulse; upregulation of transmission of nerve impulse
Parent terms: is a positive regulation of cell communication; is a positive regulation of nervous system process; is a regulation of transmission of nerve impulse
Regulates: positively regulates transmission of nerve impulse
Child terms with annotated genes: positive regulation of neuronal action potential (1)
